Organism: Schizosaccharomyces pombe
Source: Gene Ontology annotations
Aspect: molecular function
Evidence codes: IDA direct assay; IMP mutant phenotype

Genes annotated directly (2):
- eri1 (double-strand siRNA ribonuclease Eri1): enables, IDA PMID:16797182
- pac1 (double-strand-specific ribonuclease Pac1): enables, IDA PMID:1989884; IMP (has input mfs2; part of nuclear-transcribed mRNA catabolic process) PMID:34352089; IMP (has input SPOM_SPBC530.02; part of nuclear-transcribed mRNA catabolic process) PMID:34352089

Further genes annotated to more specific terms (3):
dcr1, mrpl15, mrpl3

GO term: double-stranded RNA-specific ribonuclease activity
Catalysis of the hydrolysis of phosphodiester bonds in double-stranded RNA molecules.
Identifier: GO:0032296
Synonyms: double-stranded RNA-specific RNase activity; dsRNA-specific ribonuclease activity; dsRNA-specific RNase activity
Parent terms: is a RNA nuclease activity; is a hydrolase activity, acting on ester bonds
Child terms with annotated genes: ribonuclease III activity (4)
